actin filaments present in increased numbers
Schizosaccharomyces pombe, PomBase single-locus phenotype annotations

A physical cellular phenotype in which cells contain more actin filaments than normal.

Identifier: FYPO:0003001
Synonyms: actin filaments present in greater numbers; extra actin filaments; increased level of actin filaments; increased number of actin filaments
Parent terms: is a abnormal actin cytoskeleton during vegetative growth

Genes whose perturbation gives this phenotype (2):
- stg1 (SM22/transgelin-like actin-modulating protein Stg1): stg1+ (wild_type, Overexpression, microscopy) PMID:16256112
- cdc12 (cytokinetic formin Cdc12): cdc12delta503 (partial_amino_acid_deletion, Not assayed or wild type, microscopy) PMID:24127216; cdc12delta841 (partial_amino_acid_deletion, Not assayed or wild type, microscopy) PMID:24127216
